Organism: Homo sapiens
Source: miEAA, GO Annotations indirect mature

microRNAs (657):
hsa-miR-6879-5p hsa-miR-221-3p hsa-miR-3146 hsa-miR-184 hsa-miR-4426 hsa-miR-4738-3p hsa-miR-26a-1-3p hsa-miR-504-5p hsa-miR-4276 hsa-miR-129-2-3p hsa-miR-4650-5p hsa-miR-5093 hsa-miR-1253 hsa-miR-7976 hsa-miR-636 hsa-miR-519d-3p hsa-miR-98-5p hsa-miR-548aq-5p hsa-miR-30c-1-3p hsa-miR-6794-3p hsa-miR-125b-5p hsa-miR-577 hsa-miR-548ad-5p hsa-miR-3688-5p hsa-miR-548y
hsa-miR-3690 hsa-miR-548as-5p hsa-miR-6783-5p hsa-miR-4430 hsa-miR-4300 hsa-miR-3187-5p hsa-miR-376c-3p hsa-miR-6775-5p hsa-miR-4467 hsa-miR-4790-3p hsa-miR-3161 hsa-miR-1304-3p hsa-miR-5693 hsa-miR-3162-5p hsa-miR-663b hsa-miR-6785-5p hsa-miR-5702 hsa-miR-324-3p hsa-miR-6797-5p hsa-miR-8055 hsa-miR-587 hsa-let-7g-3p hsa-miR-4474-5p hsa-miR-181b-5p hsa-miR-6753-5p
hsa-miR-3666 hsa-miR-520c-3p hsa-miR-106b-3p hsa-miR-876-5p hsa-miR-6514-5p hsa-miR-149-3p hsa-miR-6778-3p hsa-miR-548k hsa-miR-6081 hsa-miR-133b hsa-miR-5690 hsa-miR-8082 hsa-miR-3934-5p hsa-miR-4505 hsa-miR-6073 hsa-miR-326 hsa-miR-4724-5p hsa-miR-7843-5p hsa-miR-3148 hsa-miR-20a-5p hsa-miR-6814-5p hsa-miR-24-2-5p hsa-miR-760 hsa-miR-4534 hsa-miR-764
hsa-miR-6738-5p hsa-miR-4305 hsa-miR-4436b-3p hsa-miR-613 hsa-miR-206 hsa-miR-4425 hsa-miR-101-3p hsa-miR-106b-5p hsa-miR-6827-5p hsa-miR-449a hsa-miR-142-5p hsa-miR-3606-3p hsa-miR-4725-3p hsa-miR-6860 hsa-miR-34b-5p hsa-miR-4685-5p hsa-miR-1915-3p hsa-miR-6756-5p hsa-miR-383-5p hsa-miR-6722-3p hsa-miR-6858-5p hsa-miR-6842-3p hsa-miR-153-3p hsa-miR-3646 hsa-miR-6840-3p
hsa-miR-548f-5p hsa-miR-6880-5p hsa-miR-449b-3p hsa-miR-193b-3p hsa-miR-548i hsa-miR-32-5p hsa-miR-6131 hsa-miR-6506-5p hsa-miR-374b-5p hsa-miR-548v hsa-miR-3619-3p hsa-miR-4510 hsa-miR-1227-5p hsa-miR-1972 hsa-miR-5089-5p hsa-miR-6779-5p hsa-miR-3135b hsa-miR-569 hsa-miR-4662a-5p hsa-miR-4784 hsa-miR-7151-3p hsa-miR-548av-5p hsa-miR-3167 hsa-miR-3134 hsa-miR-6733-3p
hsa-miR-6724-5p hsa-miR-6722-5p hsa-miR-6763-5p hsa-miR-4804-5p hsa-miR-371b-5p hsa-miR-520g-3p hsa-miR-301a-3p hsa-miR-331-3p hsa-miR-599 hsa-miR-506-5p hsa-miR-6754-3p hsa-miR-139-5p hsa-miR-320a-3p hsa-miR-6821-3p hsa-miR-6726-5p hsa-miR-4635 hsa-miR-7854-3p hsa-miR-548n hsa-miR-3912-5p hsa-miR-4776-5p hsa-miR-1227-3p hsa-miR-3173-3p hsa-miR-6507-3p hsa-miR-1234-3p hsa-let-7c-3p
hsa-miR-96-5p hsa-miR-4259 hsa-miR-4701-5p hsa-miR-7158-3p hsa-miR-548ar-5p hsa-miR-298 hsa-miR-6884-3p hsa-miR-4682 hsa-miR-5697 hsa-miR-4480 hsa-miR-205-5p hsa-miR-106a-5p hsa-miR-580-5p hsa-miR-548ae-5p hsa-miR-200c-3p hsa-miR-363-3p hsa-miR-548ax hsa-miR-21-5p hsa-miR-548c-3p hsa-miR-1252-3p hsa-miR-6843-3p hsa-miR-6770-3p hsa-miR-4757-5p hsa-miR-6736-3p hsa-miR-2467-3p
hsa-miR-665 hsa-miR-576-5p hsa-miR-6873-5p hsa-miR-8063 hsa-miR-548ao-5p hsa-miR-612 hsa-miR-3689c hsa-miR-5589-5p hsa-miR-4739 hsa-miR-195-5p hsa-miR-582-5p hsa-miR-608 hsa-miR-4271 hsa-miR-5684 hsa-miR-1297 hsa-miR-3679-3p hsa-miR-125a-5p hsa-miR-29a-3p hsa-miR-412-3p hsa-miR-34a-5p hsa-miR-607 hsa-miR-4516 hsa-miR-221-5p hsa-miR-105-5p hsa-miR-103a-3p
hsa-miR-329-3p hsa-miR-128-3p hsa-miR-6773-5p hsa-miR-204-5p hsa-miR-4756-5p hsa-let-7a-2-3p hsa-miR-4709-3p hsa-miR-548am-5p hsa-miR-190b-5p hsa-miR-3678-3p hsa-miR-8485 hsa-miR-362-5p hsa-miR-1284 hsa-miR-132-3p hsa-miR-501-5p hsa-let-7c-5p hsa-miR-548s hsa-miR-6806-5p hsa-miR-2054 hsa-miR-374a-5p hsa-miR-4485-5p hsa-miR-3151-3p hsa-miR-133a-3p hsa-miR-134-3p hsa-miR-4680-5p
hsa-miR-6770-5p hsa-miR-6889-3p hsa-miR-6716-5p hsa-miR-1915-5p hsa-miR-4690-3p hsa-miR-197-3p hsa-miR-520d-3p hsa-miR-6841-3p hsa-miR-6780a-5p hsa-miR-30b-3p hsa-miR-3929 hsa-miR-3650 hsa-miR-365b-5p hsa-miR-6721-5p hsa-miR-5586-3p hsa-miR-181d-5p hsa-miR-142-3p hsa-miR-6878-3p hsa-miR-19b-3p hsa-miR-6733-5p hsa-miR-4722-3p hsa-miR-302d-3p hsa-miR-759 hsa-miR-365a-3p hsa-miR-450a-2-3p
hsa-miR-3682-5p hsa-miR-940 hsa-miR-15a-5p hsa-miR-7152-3p hsa-miR-377-5p hsa-miR-3153 hsa-miR-2276-3p hsa-miR-361-3p hsa-miR-5001-3p hsa-miR-3928-3p hsa-miR-3674 hsa-miR-5703 hsa-miR-1914-3p hsa-miR-1233-5p hsa-miR-5580-3p hsa-miR-4524b-3p hsa-miR-6793-3p hsa-miR-5001-5p hsa-miR-6856-5p hsa-miR-3179 hsa-miR-29b-3p hsa-miR-302e hsa-miR-6787-3p hsa-miR-3940-3p hsa-miR-495-5p
hsa-miR-30b-5p hsa-miR-218-5p hsa-miR-362-3p hsa-miR-6780b-5p hsa-miR-5584-5p hsa-miR-378a-3p hsa-miR-367-3p hsa-miR-5685 hsa-miR-588 hsa-miR-373-3p hsa-miR-9500 hsa-miR-296-5p hsa-miR-4710 hsa-miR-4498 hsa-miR-4446-3p hsa-miR-372-5p hsa-miR-766-3p hsa-miR-1304-5p hsa-miR-4478 hsa-miR-3200-5p hsa-miR-548c-5p hsa-miR-16-1-3p hsa-miR-6752-5p hsa-miR-26b-5p hsa-miR-5189-5p
hsa-miR-25-3p hsa-miR-6499-3p hsa-miR-1913 hsa-miR-655-5p hsa-miR-922 hsa-miR-548au-5p hsa-miR-6825-5p hsa-miR-4506 hsa-miR-583 hsa-miR-512-3p hsa-miR-3163 hsa-miR-4755-3p hsa-miR-454-3p hsa-miR-1285-3p hsa-miR-5590-3p hsa-miR-619-5p hsa-miR-4451 hsa-miR-1265 hsa-miR-3199 hsa-miR-6791-5p hsa-miR-4711-5p hsa-miR-187-5p hsa-miR-6765-3p hsa-miR-3663-5p hsa-miR-3132
hsa-miR-6857-5p hsa-miR-27b-3p hsa-miR-548aj-5p hsa-miR-212-5p hsa-miR-448 hsa-miR-1272 hsa-miR-378j hsa-miR-548o-5p hsa-miR-548ap-5p hsa-miR-1273h-3p hsa-miR-222-3p hsa-miR-423-5p hsa-miR-548h-5p hsa-miR-302c-3p hsa-miR-503-5p hsa-miR-203a-3p hsa-miR-34c-5p hsa-miR-4671-3p hsa-miR-5094 hsa-miR-1909-3p hsa-miR-1249-5p hsa-miR-130b-3p hsa-miR-4676-5p hsa-miR-4662b hsa-miR-4308
hsa-miR-4799-5p hsa-miR-7157-5p hsa-miR-525-5p hsa-miR-373-5p hsa-miR-99a-5p hsa-miR-3136-3p hsa-miR-6823-5p hsa-miR-4740-3p hsa-miR-520h hsa-miR-181c-5p hsa-miR-6129 hsa-miR-6890-3p hsa-miR-497-5p hsa-miR-214-3p hsa-miR-6858-3p hsa-miR-1976 hsa-miR-15b-5p hsa-miR-548t-5p hsa-miR-4639-3p hsa-miR-6745 hsa-miR-6822-5p hsa-miR-129-1-3p hsa-miR-6768-3p hsa-miR-559 hsa-miR-6088
hsa-miR-7106-5p hsa-miR-654-5p hsa-miR-4435 hsa-miR-4651 hsa-miR-103b hsa-miR-198 hsa-miR-580-3p hsa-miR-27a-3p hsa-miR-4260 hsa-miR-610 hsa-miR-6757-3p hsa-miR-4492 hsa-miR-1251-5p hsa-miR-630 hsa-miR-920 hsa-miR-9-5p hsa-miR-5011-5p hsa-miR-603 hsa-miR-6891-5p hsa-miR-4313 hsa-miR-6789-3p hsa-miR-4330 hsa-miR-124-3p hsa-miR-154-5p hsa-miR-6133
hsa-miR-5591-5p hsa-miR-203b-3p hsa-miR-455-3p hsa-let-7a-5p hsa-miR-2116-5p hsa-miR-1912-3p hsa-miR-4749-3p hsa-miR-5787 hsa-miR-4438 hsa-miR-937-5p hsa-miR-575 hsa-miR-4789-5p hsa-miR-18a-5p hsa-miR-4668-5p hsa-miR-3606-5p hsa-miR-26a-5p hsa-miR-548ak hsa-let-7e-5p hsa-miR-1224-3p hsa-miR-3184-5p hsa-miR-4728-5p hsa-miR-34a-3p hsa-miR-26b-3p hsa-miR-6766-5p hsa-miR-6744-3p
hsa-miR-6842-5p hsa-miR-526b-3p hsa-miR-2110 hsa-miR-500b-3p hsa-miR-363-5p hsa-miR-2355-5p hsa-miR-6799-5p hsa-miR-6747-3p hsa-miR-22-5p hsa-miR-100-5p hsa-miR-548j-5p hsa-miR-365a-5p hsa-miR-130a-3p hsa-miR-4450 hsa-miR-302a-3p hsa-miR-4473 hsa-miR-1291 hsa-let-7g-5p hsa-miR-9-3p hsa-miR-125a-3p hsa-miR-548aw hsa-miR-6755-5p hsa-miR-451a hsa-miR-6727-3p hsa-miR-3115
hsa-miR-3919 hsa-miR-215-5p hsa-miR-7108-5p hsa-miR-122-5p hsa-miR-3165 hsa-miR-1233-3p hsa-miR-92a-1-5p hsa-miR-375-3p hsa-miR-135b-3p hsa-miR-30c-2-3p hsa-miR-548at-5p hsa-miR-4647 hsa-miR-548b-5p hsa-miR-5190 hsa-miR-143-5p hsa-miR-34b-3p hsa-miR-3150a-3p hsa-miR-4697-3p hsa-miR-491-5p hsa-miR-7-5p hsa-miR-3941 hsa-miR-548bb-5p hsa-miR-16-5p hsa-miR-3127-5p hsa-miR-486-3p
hsa-miR-8066 hsa-miR-335-5p hsa-miR-4689 hsa-miR-8054 hsa-miR-6734-5p hsa-miR-3688-3p hsa-miR-1268a hsa-miR-502-5p hsa-miR-4803 hsa-miR-4698 hsa-miR-6775-3p hsa-miR-1468-3p hsa-miR-4292 hsa-miR-6750-5p hsa-miR-129-5p hsa-miR-92a-3p hsa-miR-92b-3p hsa-miR-4310 hsa-miR-20b-5p hsa-miR-484 hsa-miR-1207-5p hsa-miR-3652 hsa-miR-6732-5p hsa-miR-6838-3p hsa-miR-4670-3p
hsa-miR-1287-5p hsa-miR-192-5p hsa-miR-4434 hsa-miR-33b-5p hsa-miR-429 hsa-miR-6813-3p hsa-miR-548l hsa-miR-3605-5p hsa-miR-5701 hsa-miR-197-5p hsa-miR-186-3p hsa-miR-520a-3p hsa-miR-4708-5p hsa-miR-6739-5p hsa-miR-4433a-3p hsa-miR-8071 hsa-miR-377-3p hsa-miR-5197-3p hsa-miR-6883-5p hsa-miR-887-5p hsa-miR-324-5p hsa-miR-196b-5p hsa-miR-6788-5p hsa-miR-372-3p hsa-miR-548x-5p
hsa-miR-5680 hsa-miR-4428 hsa-miR-4531 hsa-miR-3187-3p hsa-miR-548w hsa-miR-548ay-5p hsa-miR-6894-5p hsa-miR-6839-5p hsa-miR-520e-3p hsa-miR-4770 hsa-miR-3150b-3p hsa-miR-4763-3p hsa-miR-5194 hsa-miR-3689b-3p hsa-miR-17-5p hsa-miR-7155-3p hsa-miR-4465 hsa-miR-520a-5p hsa-miR-6837-5p hsa-miR-4507 hsa-miR-6500-3p hsa-miR-6130 hsa-miR-143-3p hsa-miR-653-3p hsa-miR-4302
hsa-miR-1290 hsa-miR-181a-5p hsa-miR-6758-5p hsa-miR-323b-3p hsa-miR-301b-3p hsa-miR-8073 hsa-miR-6090 hsa-miR-5090 hsa-miR-15a-3p hsa-miR-548az-5p hsa-miR-7110-5p hsa-miR-7107-5p hsa-miR-4677-5p hsa-miR-6810-5p hsa-miR-520b-3p hsa-miR-4779 hsa-miR-1268b hsa-miR-6086 hsa-miR-3154 hsa-miR-211-5p hsa-miR-513c-3p hsa-miR-6769b-5p hsa-miR-6128 hsa-miR-6769a-5p hsa-miR-200b-3p
hsa-miR-148a-3p hsa-miR-548g-5p hsa-miR-4263 hsa-miR-1321 hsa-miR-6127 hsa-miR-513a-3p hsa-miR-494-3p hsa-miR-1245b-3p hsa-miR-5692a hsa-miR-640 hsa-miR-6735-5p hsa-miR-552-5p hsa-miR-4279 hsa-miR-6848-3p hsa-miR-7853-5p hsa-miR-93-5p hsa-miR-148b-5p hsa-miR-4731-5p hsa-miR-6741-5p hsa-miR-92a-2-5p hsa-miR-7855-5p hsa-miR-7114-5p hsa-miR-541-3p hsa-miR-504-3p hsa-miR-224-5p
hsa-miR-3671 hsa-miR-1257 hsa-miR-762 hsa-miR-3622a-3p hsa-miR-19a-3p hsa-miR-371a-5p hsa-miR-4257 hsa-miR-615-3p hsa-miR-20b-3p hsa-miR-744-5p hsa-miR-1-3p hsa-miR-1273h-5p hsa-miR-1287-3p hsa-miR-3915 hsa-miR-126-3p hsa-miR-3198 hsa-miR-8052 hsa-miR-6778-5p hsa-miR-708-5p hsa-miR-3120-3p hsa-miR-3145-5p hsa-miR-4753-5p hsa-miR-500b-5p hsa-miR-135a-5p hsa-miR-4326
hsa-miR-18a-3p hsa-miR-136-5p hsa-miR-548d-5p hsa-miR-548ab hsa-miR-4309 hsa-miR-29c-3p hsa-miR-1289 hsa-miR-382-5p hsa-miR-548a-5p hsa-miR-182-5p hsa-miR-4764-5p hsa-miR-943 hsa-miR-365b-3p hsa-miR-302b-3p hsa-miR-6790-3p hsa-miR-148b-3p hsa-miR-4632-5p hsa-miR-5698 hsa-miR-3689a-3p hsa-miR-4691-3p hsa-miR-23b-3p hsa-miR-4294 hsa-miR-6804-5p hsa-miR-3940-5p hsa-miR-616-5p
hsa-miR-1295b-5p hsa-miR-3622b-3p hsa-miR-493-5p hsa-miR-4295 hsa-miR-30a-5p hsa-miR-378a-5p hsa-miR-4468

microRNA set: regulation of mitochondrial membrane potential (GO:0051881)
